positive regulation of error-prone translesion synthesis
Caenorhabditis elegans, Gene Ontology annotations

Any process that activates or increases the frequency, rate or extent of error-prone translesion synthesis.

Identifier: GO:1904333
Synonyms: positive regulation of mutagenic PRR; up regulation of error-prone translesion synthesis; up regulation of mutagenic PRR; up-regulation of error-prone translesion synthesis; up-regulation of mutagenic PRR; upregulation of error-prone translesion synthesis
Parent terms: is a positive regulation of response to stimulus; is a regulation of error-prone translesion synthesis; is a positive regulation of DNA biosynthetic process
Regulates: positively regulates error-prone translesion synthesis
Aspect: biological process
Evidence codes: IGI genetic interaction; IMP mutant phenotype

Genes annotated directly (4):
- gei-17 (E3 SUMO-protein ligase gei-17): involved in, IGI with xpa-1 PMID:22761594; IMP PMID:22761594
- nlp-2 (Neuropeptide-Like Protein): involved in, IGI with xpa-1 PMID:22761594; IMP PMID:22761594
- nlp-22 (Neuropeptide-Like Protein): involved in, IGI with xpa-1 PMID:22761594; IMP PMID:22761594
- ulp-1 (Sentrin-specific protease): involved in, IGI with xpa-1 PMID:22761594; IMP PMID:22761594
